Organism: Candida albicans SC5314
Source: Gene Ontology annotations
Aspect: molecular function
Evidence codes: IBA biological aspect of ancestor; IEA electronic annotation

Genes annotated directly (5):
- CAALFM_C209710CA (uncharacterized protein): enables, IEA
- CAALFM_C107390WA (uncharacterized protein): enables, IEA; IBA
- SHP1 (protein phosphatase regulator): enables, IEA; IBA
- EGD2 (Egd2p): enables, IEA
- C4_01720C_A: enables, IEA

Genes annotated directly: enables, IBA (15):
BUB3, CAALFM_C112830CA, CAALFM_C403920WA, CAALFM_C406740CA, CKS1, CUE5, DOA1, GGA2, GLE2, NPL4, RAD23, VPS23, VPS27, VPS28, VPS36

GO term: ubiquitin binding
Binding to ubiquitin, a protein that when covalently bound to other cellular proteins marks them for proteolytic degradation.
Identifier: GO:0043130
Parent terms: is a ubiquitin-like protein binding
